Organism: Xenopus laevis
Source: Gene Ontology annotations
Aspect: cellular component
Evidence codes: IEA electronic annotation

Genes annotated directly (1):
- sec61b.L: part of, IEA

GO term: Sec61 translocon complex
A translocon complex that contains a core heterotrimer of conserved alpha, beta and gamma subunits, and may contain additional proteins (translocon-associated proteins or TRAPs); in budding yeast the core proteins are Sec61p, Sbh1p, and Sss1p. The Sec61 translocon complex functions in cotranslational and posttranslational translocation events.
Identifier: GO:0005784
Parent terms: is a translocon complex
